Relations of Homo sapiens ULK2 in curated interaction databases, through Pathway Commons

ULK2 interacts with AASDHPPT (IntAct) [PMID 20562859]; ATG101 (IntAct/BioGRID) [PMID 20562859, 33961781, 35271311]; ATG13 (IntAct/BioGRID) [PMID 18936157, 20562859]; ATG14 (BioGRID) [PMID 27046250]; CBX6 (IntAct/BioGRID) [PMID 21282530]; CDC37 (IntAct) [PMID 20562859]; CKAP4 (IntAct) [PMID 20562859]; CLNS1A (IntAct) [PMID 20562859]; CREB1 (IntAct) [PMID 20562859]; CSNK1D (IntAct) [PMID 20562859]; DBN1 (IntAct) [PMID 20562859]; DIXDC1 (IntAct/BioGRID) [PMID 21988832]; DUXAP9 (BioGRID) [PMID 30515972]; EEF1B2 (IntAct) [PMID 16169070]; FLNA (IntAct) [PMID 20562859]; GABARAP (IntAct/BioGRID) [PMID 20562859, 23043107]; GABARAPL1 (IntAct) [PMID 20562859]; GABARAPL2 (IntAct/BioGRID) [PMID 20562859, 23043107]; GLDC (IntAct) [PMID 20562859]; GLRX3 (IntAct) [PMID 20562859]; HBS1L (IntAct) [PMID 20562859]; HNRNPA2B1 (IntAct) [PMID 20562859]; IPO9 (IntAct) [PMID 20562859]; IRF1 (IntAct) [PMID 17353931]; KIF11 (IntAct) [PMID 20562859].
ULK2 interacts with KIF14 (BioGRID) [PMID 31586073]; LNX1 (IntAct/BioGRID) [PMID 21988832]; LUC7L2 (IntAct/BioGRID) [PMID 16169070]; MAP1LC3B (IntAct) [PMID 20562859]; MAPK3 (IntAct) [PMID 20562859]; MTA2 (IntAct) [PMID 20562859]; NASP (IntAct/BioGRID) [PMID 16169070]; OBSL1 (IntAct) [PMID 20562859]; PLK1 (IntAct) [PMID 20562859]; POLA2 (IntAct/BioGRID) [PMID 16169070]; PPP2R1B (IntAct) [PMID 20562859]; PPP2R2D (IntAct) [PMID 20562859]; PPP5C (IntAct) [PMID 20562859]; PRKAA1 (IntAct) [PMID 20562859]; PRKAA2 (IntAct) [PMID 20562859]; PRKAB1 (IntAct) [PMID 20562859]; PRKAB2 (IntAct) [PMID 20562859]; PRKAG1 (IntAct) [PMID 20562859]; PRKAG2 (IntAct) [PMID 20562859]; PRKN (BioGRID) [PMID 35256949]; PSMD14 (BioGRID) [PMID 30745168]; PYCR3 (IntAct) [PMID 20562859]; RB1CC1 (IntAct/BioGRID) [PMID 20562859, 34226595]; RPTOR (BioGRID) [PMID 21795849]; SEC16A (BioGRID) [PMID 27203176].
ULK2 interacts with SETDB1 (IntAct/BioGRID) [PMID 16169070]; SNW1 (IntAct) [PMID 20562859]; SQSTM1 (BioGRID) [PMID 14702098]; SSBP3 (IntAct) [PMID 20562859]; SYNGAP1 (BioGRID) [PMID 15014045]; TNPO1 (BioGRID) [PMID 26052940]; TOP3B (BioGRID) [PMID 35748872]; WDR26 (IntAct) [PMID 20562859]; WDR6 (IntAct) [PMID 20562859]; WIPI2 (IntAct) [PMID 20562859]; YWHAE (IntAct) [PMID 20562859]; YWHAH (IntAct) [PMID 20562859]; ZNF32 (IntAct/BioGRID) [PMID 21988832].
ULK2 is in a complex with ATG13 (CORUM) [PMID 26921696]; RB1CC1 (CORUM) [PMID 26921696].